Disease: kidney cancer
Species: Homo sapiens
Database: Rat Genome Database disease ontology annotations
Description: A urinary system cancer that is located in the kidney.
Identifier: DOID:263
Synonyms: cancer of kidney; cancer of the kidney; kidney cancers; malignant neoplasm of kidney except pelvis; malignant tumour of kidney; renal cancer
Parent terms: is a urinary system cancer; is a Kidney Neoplasms
Child terms with annotated genes: nephroblastoma (89); childhood kidney cancer (6); renal carcinoma (6710)
Further genes annotated only to more specific terms: 6740
Evidence codes: IAGP association of genotype and phenotype; IEP expression pattern; IMP mutant phenotype

Genes annotated directly (3):
- BAP1 (BRCA1 associated deubiquitinase 1): IAGP from ClinVar PMID:21874000
- FGF9 (fibroblast growth factor 9): ameliorates, IMP PMID:26183774
- PPARGC1A (PPARG coactivator 1 alpha): IEP PMID:23150719
